microRNA set: triacyl lipopeptide binding (GO:0042497)
Species: Mus musculus
Database: miEAA, GO Annotations indirect mature

microRNAs (1):
mmu-miR-124-3p
